ENS neurons in Stomach
Homo sapiens, Enrichr library Descartes Cell Types and Tissue 2021

Set type: marker genes of a cell type
Resource: https://descartes.brotmanbaty.org/bbi/human-gene-expression-during-development/

Genes (118):
PCDH15 LHFPL5 EEF1A2 TRIM67 HCN1 LTO1 SLC7A14 FHOD3 DLGAP2 CNTN5 SLC5A7 SCN11A RGS11 GPR176 NPTXR CACNG3 CDK5 IQCJ FLRT1 SHF GAP43 MYT1L CACNG2 TCEAL5 SEZ6L
ADCYAP1R1 TRIM7 PNMA3 TRPV3 NOS1 ZNF616 SYT1 WDR5B KLHL35 ACTL6B USP35 CYP2U1 TRPC5 CNTNAP4 PLD5 ARPP21 SYT5 PLPPR5 NWD2 FBXO30 ZNF200 HCN2 HOXB5 FSTL5 OLFM3
TECTA SYN2 DPP6 SNHG11 PRPH OLFM1 MARCHF11 CACNG7 NDRG4 ATXN7L2 ELAVL4 TLE6 MAPT INA MIR137HG AKT3-IT1 CENPS-CORT POU2F3 UCHL1 RN7SK KCNIP4 SERPINB8 P2RY2 ZNF287 NPY
EML5 GCGR STAC TUBB2A ZNF77 MAP6 LHFPL3 FAM163A HMGB3P22 ELAVL3 UBQLN2 HECW1 CELF5 PCBP3 CUX2 SHROOM1 LRFN2 DOLK STX1B SPOCK1 GUCA1B DCX CTNNA2 TUBB2B ATCAY
ADCK2 SUGT1P3 STMN2 EIF3C UNC5C ATP1A3 TMEM255A ANKRD29 MTCL3 DSCAM CNTNAP2 CNGB1 KCNQ3 CHRNA3 PIRT TEX11 NKAIN1 PTPRR
